Organism: Mus musculus
Source: miEAA, miRTarBase mature

microRNAs (1):
mmu-miR-136-5p

microRNA set: Fbxo25
